Organism: Mus musculus
Source: Alliance of Genome Resources curated wild-type expression (part 3 of 3)
Aspect: anatomical structure

Genes expressed here, continued:
- Zfp661: (TS23, RNA in situ)
- Cdc14a: (TS22, RNA in situ) PMID:14681479
- Cop1 (COP1, E3 ubiquitin ligase): (TS23, RNA in situ)
- Glmn: (TS23, RNA in situ)
- Zfp513: (TS23, RNA in situ)
- Pid1: (TS21, RNA in situ); (TS23, RNA in situ)
- Pou4f3: (TS23, RNA in situ)
- Cbfb: (TS22, RNA in situ) PMID:14681479
- Gli1: (TS23, RNA in situ)
- Hsd3b4: (TS22, RNA in situ) PMID:14681479
- Gtf2a1: (TS23, RNA in situ)
- Hs6st1: (TS23, RNA in situ) PMID:21267068
- Rnf111: (TS23, RNA in situ)
- Clu: (TS20, RNA in situ); (TS22, RNA in situ) PMID:14681479
- Tut7: (TS23, RNA in situ)
- Morf4l2: (TS23, RNA in situ)
- Relb: (TS23, RNA in situ)
- Brap: (TS23, RNA in situ)
- Zfp593: (TS23, RNA in situ)
- Kcnj8: (TS23, RNA in situ) PMID:16459152; (TS20, RNA in situ) PMID:16459152
- Ascl5: (TS23, RNA in situ)
- Rbpjl: (TS23, RNA in situ)
- Ikzf4: (TS23, RNA in situ)
- Dkk3: (TS23, RNA in situ)
- Ifngr2: (TS23, RNA in situ)
- 4930555K19Rik: (TS23, RNA in situ)
- Zfp974: (TS23, RNA in situ)
- Rpp14: (TS22, RNA in situ) PMID:14681479
- Commd3: (TS23, RNA in situ)
- Tbx19: (TS23, RNA in situ)
- Mesp1: (TS23, RNA in situ)
- Tbx2: (TS21, RNA in situ)
- Prickle2 (prickle planar cell polarity protein 2): (TS21, RNA in situ); (TS23, RNA in situ)
- Zfp53 (zinc finger protein 53): (TS23, RNA in situ)
- Arg2: (TS22, RNA in situ) PMID:14681479
- Nrarp: (TS26, RNA in situ) PMID:35103284; (TS22, RNA in situ) PMID:35103284; 2 more
- Bcl6b: (TS23, RNA in situ)
- Cnot7: (TS23, RNA in situ)
- Dgat2: (TS22, RNA in situ) PMID:14681479
- Tsc22d1: (TS23, RNA in situ); (TS22, RNA in situ) PMID:14681479
- Zbtb18: (TS23, RNA in situ)
- Hpse: (TS23, RT-PCR) PMID:20560210; (TS22, immunohistochemistry) PMID:25145936
- Fosl1: (TS23, RNA in situ)
- Foxa1: (TS28, immunohistochemistry) PMID:15567715; (TS22, RNA in situ) PMID:14681479; 5 more
- Mef2a: (TS23, RNA in situ)
- Asz1: (TS23, RNA in situ)
- Junb: (TS23, RNA in situ)
- Parva: (TS22, RNA in situ) PMID:14681479
- Tenm3: (TS22, RNA in situ) PMID:14681479
- Pou2f1: (TS23, RNA in situ)
- Gnb5 (guanine nucleotide binding protein (G protein), beta 5): (TS23, RNA in situ)
- Dnajc16: (TS22, RNA in situ) PMID:14681479
- Gas6: (TS23, RNA in situ)
- Tkt: (TS22, RNA in situ) PMID:14681479
- Serpinf2: (TS26, RNA in situ) PMID:32179912
- Calb1: (TS23, immunohistochemistry); (TS27, immunohistochemistry) PMID:27542690
- Zfp202: (TS23, RNA in situ)
- Dmrt2: (TS23, RNA in situ)
- Egr2: (TS23, RNA in situ)
- Ppp1r3c (protein phosphatase 1, regulatory subunit 3C): (TS23, RNA in situ)
- Tmtc2: (TS23, RNA in situ) PMID:21267068
- H2bc4: (TS22, RNA in situ) PMID:14681479
- Col5a2 (collagen, type V, alpha 2): (TS20, RNA in situ) PMID:16459152; (TS23, RNA in situ); 1 more
- Tmem50b: (TS22, RNA in situ) PMID:14681479
- Ash1l: (TS23, RNA in situ)
- Pip5k1a: (TS22, RNA in situ) PMID:14681479
- Map4k1: (TS23, RNA in situ)
- Hapln1: (TS23, RNA in situ)
- Chd1l: (TS23, RNA in situ)
- Esrrb (estrogen related receptor, beta): (TS23, RNA in situ)
- Akap8: (TS22, RNA in situ) PMID:14681479
- Idh3a: (TS22, RNA in situ) PMID:14681479
- Wscd1: (TS23, RNA in situ) PMID:21267068
- Pax7: (TS23, RNA in situ)
- Zfp39: (TS23, RNA in situ)
- Sema3c: (TS22, RNA in situ) PMID:14681479
- Gdf11: (TS20, RNA in situ) PMID:12729564; (TS22, RNA in situ) PMID:12729564
- Wnt9b: (TS23, RNA in situ)
- Rnf43: (TS23, RNA in situ)
- Tbx18: (TS23, RNA in situ); (TS26, RNA in situ) PMID:23088431
- Id3: (TS23, RNA in situ)
- Map3k4: (TS23, RNA in situ)
- Zfp846: (TS23, RNA in situ)
- Fhl4 (four and a half LIM domains 4): (TS23, RNA in situ)
- Gfra1: (TS23, RNA in situ) PMID:10068631
- Dact1: (TS21, RNA in situ); (TS23, RNA in situ)
- Zfp286: (TS23, RNA in situ)
- Gpd2 (glycerol phosphate dehydrogenase 2, mitochondrial): (TS22, RNA in situ) PMID:14681479
- Nfe2l3: (TS23, RNA in situ)
- Atf7ip2: (TS21, RNA in situ)
- Zbtb9: (TS23, RNA in situ)
- Zfp386: (TS23, RNA in situ)
- Macroh2a1: (TS22, RNA in situ) PMID:14681479
- Septin7: (TS22, RNA in situ) PMID:14681479
- Rbsn: (TS23, RNA in situ)
- Zfp148: (TS23, RNA in situ)
- Asf1a: (TS23, RNA in situ)
- Carmn: (TS28, knock-in reporter) PMID:34694145
- Osr1: (TS23, RNA in situ)
- Ppm1l: (TS26, RNA in situ)
- Zfp879: (TS23, RNA in situ)
- Nfe2: (TS23, RNA in situ)
- Trim35: (TS21, RNA in situ); (TS23, RNA in situ)
- Stat5b: (TS23, RNA in situ)
- Xiap: (TS23, RNA in situ)
- Casp4: (TS23, RNA in situ)
- Gria4 (glutamate receptor, ionotropic, AMPA4 (alpha 4)): (TS21, RNA in situ); (TS23, RNA in situ)
- Psap: (TS22, RNA in situ) PMID:14681479
- Nid2: (TS23, RNA in situ)
- Dpf1: (TS23, RNA in situ)
- Dclk2: (TS22, RNA in situ) PMID:14681479
- Thbs2: (TS20, RNA in situ) PMID:16459152; (TS23, RNA in situ) PMID:16459152
- Pax4: (TS23, RNA in situ)
- Mt1: (TS26, RNA in situ)
- Nr3c1: (TS23, RNA in situ)
- Zfp825: (TS23, RNA in situ)
- Hoxa9: (TS23, RNA in situ)
- Camk2g: (TS22, RNA in situ) PMID:14681479
- Anp32a: (TS22, RNA in situ) PMID:14681479
- Golga4: (TS22, RNA in situ) PMID:14681479
- Dr1: (TS23, RNA in situ)
- Zfp809: (TS23, RNA in situ)
- Nbn: (TS23, RNA in situ)
- Evi5: (TS23, RNA in situ)
- Ntf3: (TS22, RNA in situ) PMID:14681479
- Ehbp1l1: (TS23, RNA in situ)
- Epcam: (TS22, RNA in situ) PMID:14681479
- Kif4: (TS22, RNA in situ) PMID:14681479
- Bmi1: (TS23, RNA in situ)
- Tox3: (TS23, RNA in situ)
- Mxi1: (TS23, RNA in situ)
- Pcbd1: (TS23, RNA in situ)
- Cnot8: (TS23, RNA in situ)
- Trim68: (TS23, RNA in situ)
- Ascl3 (achaete-scute family bHLH transcription factor 3): (TS23, RNA in situ)
- Tgm2: (TS23, RNA in situ) PMID:21267068
- Tgfb1i1: (TS23, RNA in situ); (TS24, RNA in situ) PMID:11437454; 1 more
- Hes6: (TS26, RNA in situ) PMID:35103284; (TS22, RNA in situ) PMID:14681479; 2 more
- Rnf186: (TS23, RNA in situ)
- Ebf4: (TS23, RNA in situ)
- Pxn: (TS23, RNA in situ)
- Sdha: (TS22, RNA in situ) PMID:14681479
- Zfp423: (TS22, RNA in situ) PMID:14681479; (TS22, RNA in situ) PMID:17953485
- Dcun1d3 (defective in cullin neddylation 1 domain containing 3): (TS23, RNA in situ)
- Lmo7: (TS23, RNA in situ)
- Atp2b1: (TS22, RNA in situ) PMID:14681479
- Emid1: (TS22, RNA in situ) PMID:10322635
- Wnt16 (WNT family member 16): (TS23, RNA in situ)
- Bach2os: (TS23, RNA in situ)
- Pold1: (TS22, RNA in situ) PMID:14681479
- Hey1: (TS26, RNA in situ) PMID:35103284; (TS20, RNA in situ) PMID:35103284; 2 more
- Nr5a2: (TS23, RNA in situ)
- Krt19: (TS23, RNA in situ) PMID:21267068
- Ldhc: (TS22, RNA in situ) PMID:14681479
- Gpm6b: (TS28, RNA in situ)
- Nphp1 (nephronophthisis 1 (juvenile) homolog (human)): (TS21, RNA in situ)
- Vasn: (TS20, knock-in reporter) PMID:22426063
- Arnt: (TS23, RNA in situ)
- Slc27a2: (TS26, RNA in situ) PMID:32179912
- Wnt7a: (TS22, RNA in situ) PMID:17953485; (TS22, RNA in situ) PMID:14681479
- Aire: (TS23, RNA in situ)
- Acly: (TS22, RNA in situ) PMID:14681479
- Zfp282: (TS23, RNA in situ)
- Ube4b: (TS26, RNA in situ); (TS22, RNA in situ) PMID:14681479
- Birc5: (TS23, RNA in situ)
- 9230110F11Rik: (TS21, RNA in situ)
- Ca3: (TS22, RNA in situ) PMID:17626619; (TS22, RNA in situ) PMID:14681479; 1 more
- Prrx2: (TS23, RNA in situ)
- Trp53rkb (transformation related protein 53 regulating kinase B): (TS23, RNA in situ)
- Brd1: (TS23, RNA in situ)
- Zfp446: (TS23, RNA in situ)
- Smoc1: (TS21, RNA in situ) PMID:19842175
- Kif15: (TS22, RNA in situ) PMID:14681479
- Vldlr: (TS22, RNA in situ) PMID:14681479; (TS23, RNA in situ) PMID:21267068; 1 more
- Foxd3 (forkhead box D3): (TS23, RNA in situ)
- Atoh1: (TS23, RNA in situ)
- Nr2e1: (TS23, RNA in situ)
- Med6: (TS23, RNA in situ)
- Grhl1: (TS23, RNA in situ); (TS24, RNA in situ) PMID:16831572
- Hsd3b8: (TS22, RNA in situ) PMID:14681479
- Zfp709: (TS23, RNA in situ)
- Paics: (TS20, RNA in situ)
- Bard1: (TS23, RNA in situ)
- Zfp677: (TS23, RNA in situ)
- Zbtb7b: (TS23, RNA in situ)
- Esrp2: (TS23, RNA in situ) PMID:21267068
- Spast (spastin): (TS22, RNA in situ) PMID:14681479
- Csrp3: (TS23, RNA in situ)
- Litaf: (TS23, RNA in situ)
- Mfap4: (TS23, RNA in situ); (TS21, RNA in situ)
- Pcgf5: (TS23, RNA in situ)
- Plxnb2: (TS22, RNA in situ) PMID:14681479
- Adam19: (TS21, RNA in situ)
- Arid1b: (TS22, RNA in situ) PMID:14681479
- Cops3: (TS23, RNA in situ)
- Rad54b (RAD54 homolog B (S. cerevisiae)): (TS22, RNA in situ) PMID:14681479
- Arcn1: (TS23, RNA in situ)
- Trim39: (TS23, RNA in situ)
- Hes5: (TS23, RNA in situ)
- Creb3l1 (cAMP responsive element binding protein 3-like 1): (TS23, RNA in situ)
- Nkx2-6: (TS23, RNA in situ)
- Erg: (TS23, RNA in situ)
- Trim34b: (TS23, RNA in situ)
- S1pr3 (sphingosine-1-phosphate receptor 3): (TS21, RNA in situ); (TS23, RNA in situ)
- Zkscan3: (TS23, RNA in situ)
- Kdm5b: (TS23, RNA in situ)
- Supt5: (TS23, RNA in situ)
- Bhlha15: (TS23, RNA in situ)
- Nfib: (TS23, RNA in situ)
- Atp1b1: (TS23, RNA in situ); (TS22, RNA in situ) PMID:14681479
- Zfp40: (TS23, RNA in situ)
- Rfx2: (TS23, RNA in situ)
- Csf1r: (TS23, RNA in situ)
- Btbd9: (TS23, RNA in situ)
- Hesx1: (TS23, RNA in situ)
- Ajuba: (TS23, RNA in situ)
- Zfp369: (TS23, RNA in situ)
- Isl1: (TS23, RNA in situ)
- Fgf12: (TS22, RNA in situ) PMID:14681479
- Nfkb1: (TS23, RNA in situ)
- Kbtbd8: (TS23, RNA in situ)
- Prkag2: (TS22, RNA in situ) PMID:14681479
- Zfp111: (TS23, RNA in situ)
- Arhgef12: (TS23, RNA in situ)
- Pou3f1: (TS23, RNA in situ)
- Pgam1: (TS22, RNA in situ) PMID:14681479
- Zfp410: (TS23, RNA in situ)
- Klhl26: (TS23, RNA in situ)
- Vav3: (TS23, RNA in situ) PMID:21267068
- Hoxa6: (TS23, RNA in situ)
- Dcn: (TS22, RNA in situ) PMID:14681479
- Gabpa: (TS22, RNA in situ) PMID:14681479
- Kat2b: (TS23, RNA in situ)
- Rlim: (TS23, RNA in situ)
- Gart: (TS22, RNA in situ) PMID:14681479
- Zfp174: (TS23, RNA in situ)
- Uty: (TS23, RNA in situ)
- Pdlim4: (TS23, RNA in situ)
- Plcb4: (TS23, RNA in situ); (TS22, RNA in situ) PMID:14681479
- Nr1h4: (TS23, RNA in situ)
- Trim10: (TS23, RNA in situ)
- Zik1 (zinc finger protein interacting with K protein 1): (TS23, RNA in situ)
- Zdhhc16: (TS23, RNA in situ)
- Traf4: (TS22, RNA in situ) PMID:14681479
- Zfand4: (TS23, RNA in situ)
- Smad7: (TS23, RNA in situ) PMID:14656760; (TS20, RNA in situ)
- Zfp217 (zinc finger protein 217): (TS23, RNA in situ)
- Spdef: (TS23, RNA in situ)
- Spint2 (serine protease inhibitor, Kunitz type 2): (TS20, RNA in situ)
- Twist1: (TS23, RNA in situ)
- Zhx1: (TS23, RNA in situ)
- Fosb: (TS23, RNA in situ)
- Taf7l: (TS23, RNA in situ)
- Brme1: (TS23, RNA in situ) PMID:21267068
- Prdm1: (TS21, RNA in situ)
- Zfp24: (TS23, RNA in situ)
- Cdkn1a: (TS22, RNA in situ) PMID:14681479; (TS21, RNA in situ)
- Tox4: (TS23, RNA in situ)
- Dkk1: (TS21, RNA in situ)
- Col18a1: (TS22, RNA in situ) PMID:14681479; (TS21, immunohistochemistry) PMID:11290296
- Timm8b: (TS23, RNA in situ)
- Pde7a: (TS22, RNA in situ) PMID:14681479
- Usf2: (TS23, RNA in situ)
- Pcsk6: (TS23, RNA in situ)
- Dach1: (TS23, RNA in situ) PMID:21267068
- Hmgxb4: (TS23, RNA in situ)
- Dars1: (TS22, RNA in situ) PMID:14681479
- Ptbp2: (TS22, RNA in situ) PMID:14681479
- Hoxd3 (homeobox D3): (TS23, RNA in situ) PMID:21267068
- Nif3l1: (TS23, RNA in situ)
- Sox13: (TS23, RNA in situ)
- Smad1: (TS23, RNA in situ) PMID:14656760; (TS22, RNA in situ) PMID:14681479
- Dlx5: (TS22, RNA in situ) PMID:14681479
- Rnf26: (TS23, RNA in situ)
- Trim2: (TS23, RNA in situ)
- Zfp12: (TS23, RNA in situ)
- Map3k5: (TS22, RNA in situ) PMID:14681479
- Calm2: (TS22, RNA in situ) PMID:14681479
- Taf15: (TS23, RNA in situ)
- Wif1: (TS22, RNA in situ) PMID:14681479
- Sertad1: (TS23, RNA in situ)
- Zfp787: (TS23, RNA in situ)
- Aldoa (aldolase A, fructose-bisphosphate): (TS22, RNA in situ) PMID:14681479
- Bud31: (TS23, RNA in situ)
- Sst: (TS23, RNA in situ)
- Mcm7: (TS22, RNA in situ) PMID:14681479
- Etv3 (ets variant 3): (TS23, RNA in situ)
- Itga4: (TS22, RNA in situ) PMID:14681479; (TS21, RNA in situ)
- Sparc: (TS23, RNA in situ)
- Irf3: (TS23, RNA in situ)
- Ncoa1: (TS23, RNA in situ)
- Mdk: (TS22, RNA in situ) PMID:14681479
- Zfp61: (TS23, RNA in situ)
- Trps1: (TS23, RNA in situ); (TS23, RNA in situ) PMID:21267068
- Dcx: (TS21, RNA in situ)
- Cntn1: (TS23, RNA in situ) PMID:21267068
- Zfp260 (zinc finger protein 260): (TS23, RNA in situ)
- Bambi: (TS22, RNA in situ) PMID:14681479
- Fbp1: (TS21, RNA in situ)
- Map2k6: (TS23, RNA in situ)
- Trim33 (tripartite motif-containing 33): (TS23, RNA in situ)
- Nfe2l2: (TS22, RNA in situ) PMID:14681479
- Zfand5: (TS22, RNA in situ) PMID:14681479
- Ltbp1 (latent transforming growth factor beta binding protein 1): (TS23, RNA in situ)
- Dusp14 (dual specificity phosphatase 14): (TS22, RNA in situ) PMID:14681479
- Zfp322a: (TS23, RNA in situ)
- Rbm26 (RNA binding motif protein 26): (TS23, RNA in situ)
- Ngfr: (TS22, RNA in situ) PMID:14681479
- Gpi1: (TS22, RNA in situ) PMID:14681479
- Obox5: (TS23, RNA in situ)
- Tmem59l: (TS23, RNA in situ)
- Zfp692: (TS23, RNA in situ)
- Atoh7: (TS23, RNA in situ)
- Adh1: (TS20, RNA in situ) PMID:16459152; (TS23, RNA in situ) PMID:16459152
- Fhl2: (TS23, RNA in situ)
- Zfp563 (zinc finger protein 563): (TS23, RNA in situ)
- Tubb4a: (TS22, RNA in situ) PMID:14681479
- Col4a5: (TS23, RNA in situ)
- Ak3: (TS22, RNA in situ) PMID:14681479
- Krt8: (TS23, immunohistochemistry) PMID:31300484; (TS23, immunohistochemistry); 3 more
- Grhl3: (TS24, RNA in situ) PMID:16831572
- Nr1h3: (TS23, RNA in situ)
- Myl9: (TS23, RNA in situ)
- Tecpr1 (tectonin beta-propeller repeat containing 1): (TS22, RNA in situ) PMID:17953485
- Rfc1: (TS23, RNA in situ)
- Nfat5: (TS23, RNA in situ)
- Col23a1: (TS23, RNA in situ); (TS21, RNA in situ)
- Hoxd8: (TS23, RNA in situ)
- Itpripl2: (TS23, RNA in situ)
- Mif: (TS22, RNA in situ) PMID:14681479; (TS26, RNA in situ)
- Gja1: (TS23, RNA in situ); (TS22, RNA in situ) PMID:14681479
- Zc3h8: (TS23, RNA in situ)
- Rnf17 (ring finger protein 17): (TS23, RNA in situ)
- Plag1 (pleiomorphic adenoma gene 1): (TS23, RNA in situ)
- Hltf: (TS23, RNA in situ)
- Ca8: (TS22, RNA in situ) PMID:14681479
- Ahr: (TS23, RNA in situ) PMID:21267068
- Rev3l (REV3 like, DNA directed polymerase zeta catalytic subunit): (TS21, RNA in situ)
- Mef2b: (TS23, RNA in situ)
- Pja1: (TS20, RNA in situ)
- Pbrm1: (TS23, RNA in situ)
- Trim16: (TS23, RNA in situ)
- Igsf5: (TS22, RNA in situ) PMID:14681479; (TS26, RNA in situ)
- Zfp449: (TS23, RNA in situ)
- Abcc4 (ATP-binding cassette, sub-family C member 4): (TS22, RNA in situ) PMID:14681479
- Lbx1: (TS23, RNA in situ)
- Cited4: (TS23, RNA in situ)
- Rnf121: (TS23, RNA in situ)
- Nedd9: (TS23, RNA in situ) PMID:21267068
- Zfp329: (TS23, RNA in situ)
- Gpd1: (TS21, RNA in situ)
- Srf: (TS23, RNA in situ)
- Atf3: (TS23, RNA in situ)
- Tbx5: (TS23, RNA in situ)
- Syt5: (TS22, RNA in situ) PMID:14681479
- Mkrn1: (TS23, RNA in situ)
- Col2a1: (TS26, RNA in situ) PMID:32179912
- Pbx3: (TS23, RNA in situ)
- Aff4: (TS23, RNA in situ)
- Thap1: (TS23, RNA in situ)
- Rtn4: (TS23, RNA in situ)
- Zmiz2: (TS23, RNA in situ)
- Mterf3: (TS23, RNA in situ)
- Nhlh2 (nescient helix loop helix 2): (TS23, RNA in situ)
- Naip2 (NLR family, apoptosis inhibitory protein 2): (TS23, RNA in situ)
- Sdc1: (TS23, RNA in situ) PMID:1644217; (TS26, RNA in situ) PMID:1644217
- Snapc5: (TS23, RNA in situ)
- Prox1: (TS23, RNA in situ)
- Cpt1a: (TS22, RNA in situ) PMID:14681479
- Rnf180: (TS23, RNA in situ)
- Anxa11: (TS22, RNA in situ) PMID:14681479
- Itih5: (TS21, RNA in situ)
- Csnk2a1: (TS22, RNA in situ) PMID:14681479
- Ywhae: (TS22, RNA in situ) PMID:14681479
- Psca: (TS28, RNA in situ) PMID:11238029
- Ctdsp2: (TS23, RNA in situ)
- Mier3: (TS23, RNA in situ)
- Shh: (TS22, RNA in situ) PMID:7589793; (TS22, RNA in situ) PMID:14681479; 2 more
- Zfhx3 (zinc finger homeobox 3): (TS23, RNA in situ)
- Hkdc1: (TS22, RNA in situ) PMID:14681479
- Six6: (TS23, RNA in situ)
- Bach2: (TS23, RNA in situ)
- Aldh1a2: (TS22, RNA in situ) PMID:14681479; (TS26, RNA in situ) PMID:29093497
- Bcl3 (B cell leukemia/lymphoma 3): (TS23, RNA in situ)
- Bmp3: (TS21, RNA in situ) PMID:9056639; (TS23, RNA in situ) PMID:21267068
- Zfp473: (TS23, RNA in situ)
- Phgdh: (TS22, RNA in situ) PMID:14681479
- Esrrg: (TS26, immunohistochemistry) PMID:21138943; (TS23, RNA in situ)
- Acaa1b: (TS21, RNA in situ)
- Grina: (TS23, RNA in situ)
- Mkrn2 (makorin, ring finger protein, 2): (TS23, RNA in situ)
- Fn1: (TS20, immunohistochemistry) PMID:8937746
- Ap1m2: (TS26, RNA in situ)
- Map4k3: (TS22, RNA in situ) PMID:14681479
- Gsx1: (TS23, RNA in situ)
- Cdca7: (TS22, RNA in situ) PMID:14681479
- Plxnc1: (TS23, RNA in situ); (TS22, RNA in situ) PMID:14681479; 1 more
- Kdm4b: (TS23, RNA in situ)
- Adcy2: (TS22, RNA in situ) PMID:14681479
- Phf3: (TS23, RNA in situ)
- Gpx6: (TS22, RNA in situ) PMID:14681479
- Dld: (TS22, RNA in situ) PMID:14681479
- Brcc3: (TS23, RNA in situ)
- Lig1: (TS22, RNA in situ) PMID:14681479; (TS26, RNA in situ)
- Trpv1: (TS22, immunohistochemistry) PMID:16142452; (TS28, immunohistochemistry) PMID:16142452; 1 more
- Zfp689: (TS23, RNA in situ)
- Zfp354a: (TS23, RNA in situ)
- Cdo1 (cysteine dioxygenase 1, cytosolic): (TS22, RNA in situ) PMID:14681479
- Rnf112: (TS23, RNA in situ)
- Zfp277: (TS23, RNA in situ)
- App: (TS22, RNA in situ) PMID:14681479
- Barx2: (TS23, RNA in situ)
- Gng2: (TS23, RNA in situ); (TS28, RNA in situ)
- Cirsr (corepressor of RBPJ and splicing regulator): (TS23, RNA in situ)
- Rax: (TS23, RNA in situ)
- Lix1l: (TS21, RNA in situ); (TS23, RNA in situ)
- Atp5mc1: (TS21, RNA in situ)
- Sox15 (SRY (sex determining region Y)-box 15): (TS23, RNA in situ)
- Cebpa (CCAAT/enhancer binding protein alpha): (TS23, RNA in situ)
- Ghitm: (TS22, RNA in situ) PMID:14681479
- Bop1: (TS23, RNA in situ)
- Rabl3: (TS23, RNA in situ)
- Plagl2: (TS23, RNA in situ)
- Smarcd3: (TS23, RNA in situ)
- E2f4: (TS22, RNA in situ) PMID:14681479
- Ms4a6b: (TS21, RNA in situ); (TS23, RNA in situ)
- Rfng: (TS23, RNA in situ)
- Tle3: (TS22, RNA in situ) PMID:14681479
- Zfy1: (TS23, RNA in situ)
- Gtf3c2: (TS22, RNA in situ) PMID:14681479
- Gsta3: (TS20, RNA in situ) PMID:16545622
- Ca13: (TS22, RNA in situ) PMID:14681479; (TS23, RNA in situ) PMID:21267068
- Spic: (TS23, RNA in situ)
- Shox2: (TS21, RNA in situ)
- Suclg2: (TS22, RNA in situ) PMID:14681479
- Rnf128: (TS23, RNA in situ); (TS22, RNA in situ) PMID:14681479
- Evi2a: (TS23, RNA in situ)
- Atp6v0c: (TS22, RNA in situ) PMID:14681479
- Susd2: (TS23, RNA in situ)
- Afdn (afadin, adherens junction formation factor): (TS23, RNA in situ)
- Pdzrn3: (TS23, RNA in situ)
- Sgcg: (TS23, RNA in situ)
- Zfp422: (TS23, RNA in situ)
- Adamts1: (TS22, RNA in situ) PMID:14681479
- En2: (TS23, RNA in situ)
- Pcyox1: (TS20, RNA in situ)
- Jade2 (jade family PHD finger 2): (TS23, RNA in situ)
- Bmal1 (basic helix-loop-helix ARNT like 1): (TS23, RNA in situ)
- Eya4: (TS23, RNA in situ)
- Pdzk1: (TS26, RNA in situ) PMID:32179912
- Rnf138: (TS23, RNA in situ)
- Zc3h6: (TS23, RNA in situ)
- Rxrg: (TS23, RNA in situ)
- 9230104K21Rik: (TS23, RNA in situ)
- Mapk9: (TS23, RNA in situ)
- Nphs2: (TS26, RNA in situ) PMID:32179912
- Brwd1 (bromodomain and WD repeat domain containing 1): (TS22, RNA in situ) PMID:14681479
- Notch1: (TS24, immunohistochemistry) PMID:35103284
- Znrf1: (TS23, RNA in situ)
- Myb: (TS22, RNA in situ) PMID:14681479; (TS23, RNA in situ)
- Clec2d: (TS26, RNA in situ) PMID:32179912
- Sod1: (TS22, RNA in situ) PMID:14681479
- Lars1: (TS22, RNA in situ) PMID:14681479
- Mki67: (TS23, RNA in situ)
- Rnf24: (TS23, RNA in situ)
- Stat5a: (TS23, RNA in situ)
- Zkscan5: (TS23, RNA in situ)
- Zzz3: (TS23, RNA in situ)
- Optn: (TS22, RNA in situ) PMID:17953485; (TS22, RNA in situ) PMID:14681479
- Lhx1os: (TS20, RNA in situ)
- Cpd: (TS22, RNA in situ) PMID:14681479
- Syt6: (TS22, RNA in situ) PMID:14681479; (TS22, RNA in situ) PMID:17953485
- Tcf25: (TS23, RNA in situ)
- Dcun1d1: (TS23, RNA in situ)
- Slc17a3: (TS23, RNA in situ)
- Bmp4: (TS26, RNA in situ); (TS22, RNA in situ) PMID:14681479; 3 more
- Trim3: (TS23, RNA in situ)
- Gas5: (TS22, RNA in situ) PMID:14681479
- E2f5: (TS23, RNA in situ)
- Cux1: (TS23, RNA in situ)
- Meis1: (TS23, RNA in situ)
- Zfp84: (TS23, RNA in situ)
- Dcun1d4: (TS23, RNA in situ)
- Zfp398: (TS23, RNA in situ)
- Fgf7: (TS22, RNA in situ) PMID:7655084; (TS24, RNA in situ) PMID:7655084; 1 more
- Rreb1: (TS23, RNA in situ)
- Creb3: (TS23, RNA in situ)
- Cnot2: (TS23, RNA in situ)
- Kif1a: (TS23, RNA in situ)
- Neo1 (neogenin): (TS22, RNA in situ) PMID:14681479
- Ebf3: (TS23, RNA in situ)
- Plxna3: (TS23, RNA in situ)
- Sox8: (TS23, RNA in situ)
- Pla2g2f: (TS26, RNA in situ); (TS28, RNA in situ)
- Scx (scleraxis scleraxis bHLH transcription factor): (TS26, RNA in situ) PMID:17497702
- Nfs1: (TS23, RNA in situ)
- Tnfsf12: (TS24, RT-PCR) PMID:36004645
- Trim12c: (TS23, RNA in situ)
- Gpam: (TS22, RNA in situ) PMID:14681479
- Sox9: (TS21, RNA in situ) PMID:14689607; (TS22, RNA in situ) PMID:14681479
- Kdm8: (TS23, RNA in situ)
- Thap7: (TS23, RNA in situ)
- Kat6b: (TS23, RNA in situ)
- Pla2g12a: (TS22, RNA in situ) PMID:14681479
- Gnao1: (TS23, RNA in situ)
- Hpse2: (TS23, RT-PCR) PMID:20560210; (TS28, RT-PCR) PMID:20560210; 1 more
- Tcf7: (TS23, RNA in situ); (TS22, RNA in situ) PMID:14681479
- Zfp354c (zinc finger protein 354C): (TS23, RNA in situ)

Further genes annotated to more specific terms (62):
Dstyk, Etl4, Crim1, Hes1, Dpep1, Slc16a7, Itga8, Jag2, Fgf10, Slc25a3, Rarb, Etv4, Cd34, Inhbb, Dll4, Hes2, Krt5, Tbx3, Etv5, Bmp5, Clic6, Itgav, Ptpn13, Prkci, Igf2r,
Trp63, Fras1, Zmym2, Krt18, Rbpj, Hhip, Itln1, Fgfr1, Rxra, Tmt1b, Rara, Itgb5, Zbtb7a, Spry1, Tjp1, Slc60a2a, Rxrb, Gk, Maz, S100a1, Postn, Npnt, Emcn, Rian, Notch4,
Lama1, Gsn, Spry2, Id4, M6pr, Upk3b, Tshz2, Med1, Dag1, Uri1, Nid1, Rpe65

Structure: ureter
Identifier: EMAPA:17950
Parent terms: part of urinary system
Child terms with annotated genes: epithelial layer of ureter (31); ureteral mesenchyme (159); urothelium of ureter (149); adventitia of ureter (5); ureteral smooth muscle layer (85); lamina propria of ureter (5); ureteral vasculature (14); nerve of ureter (1); ureter interstitium (1)
